Organism: Homo sapiens
Source: Harmonizome dataset DisGeNET Gene-Disease Associations
Set type: disease
Association: gene-disease associations curated from genetic association studies
Measurement: genetic association by data aggregation from genome-wide association and other genetic association studies

Genes (75):
- PLA2G15 (phospholipase A2 group XV)
- ALPI (alkaline phosphatase, intestinal)
- INO80B (INO80 complex subunit B)
- SDS (serine dehydratase)
- ADIPOQ (adiponectin, C1Q and collagen domain containing)
- ABO (ABO, alpha 1-3-N-acetylgalactosaminyltransferase and alpha 1-3-galactosyltransferase)
- MTNR1B (melatonin receptor 1B)
- PCLAF (PCNA clamp associated factor)
- FAAH (fatty acid amide hydrolase)
- ACTG2 (actin gamma 2, smooth muscle)
- LRP5 (LDL receptor related protein 5)
- UCP2 (uncoupling protein 2)
- EBP (EBP cholestenol delta-isomerase)
- CCK (cholecystokinin)
- SRI (sorcin)
- MAP6 (microtubule associated protein 6)
- POTEM (POTE ankyrin domain family member M)
- BGLAP (bone gamma-carboxyglutamate protein)
- SAGE1 (sarcoma antigen 1)
- SELENBP1 (selenium binding protein 1)
- CNR1 (cannabinoid receptor 1)
- ACOT7 (acyl-CoA thioesterase 7)
- ACTG1 (actin gamma 1)
- ACSS2 (acyl-CoA synthetase short chain family member 2)
- EPO (erythropoietin)
- LEP (leptin)
- SHBG (sex hormone binding globulin)
- FHL5 (four and a half LIM domains 5)
- ALPP (alkaline phosphatase, placental)
- ANGPTL4 (angiopoietin like 4)
- MET (MET proto-oncogene, receptor tyrosine kinase)
- FGF21 (fibroblast growth factor 21)
- LEPR (leptin receptor)
- MKRN3 (makorin ring finger protein 3)
- GNAS (GNAS complex locus)
- FTO (FTO alpha-ketoglutarate dependent dioxygenase)
- GRB14 (growth factor receptor bound protein 14)
- IAPP (islet amyloid polypeptide)
- SERPINA3 (serpin family A member 3)
- ADRA2B (adrenoceptor alpha 2B)
- GCG (glucagon)
- PON1 (paraoxonase 1)
- INSRR (insulin receptor related receptor)
- CD19 (CD19 molecule)
- IRS2 (insulin receptor substrate 2)
- IL17A (interleukin 17A)
- ENTPD1 (ectonucleoside triphosphate diphosphohydrolase 1)
- SIRT1 (sirtuin 1)
- ADRB3 (adrenoceptor beta 3)
- SIRT3 (sirtuin 3)
- ACAD8 (acyl-CoA dehydrogenase family member 8)
- ACE (angiotensin I converting enzyme)
- ERBB2 (erb-b2 receptor tyrosine kinase 2)
- IGF2 (insulin like growth factor 2)
- APPL2 (adaptor protein, phosphotyrosine interacting with PH domain and leucine zipper 2)
- LRAT (lecithin retinol acyltransferase)
- MAGT1 (magnesium transporter 1)
- GPT (glutamic--pyruvic transaminase)
- VEGFA (vascular endothelial growth factor A)
- ACTBL2 (actin beta like 2)
- CD47 (CD47 molecule)
- CD27 (CD27 molecule)
- ACCS (1-aminocyclopropane-1-carboxylate synthase homolog (inactive))
- AKTIP (AKT interacting protein)
- TP63 (tumor protein p63)
- BDNF (brain derived neurotrophic factor)
- LINGO2 (leucine rich repeat and Ig domain containing 2)
- MC4R (melanocortin 4 receptor)
- CCHCR1 (coiled-coil alpha-helical rod protein 1)
- ACSL5 (acyl-CoA synthetase long chain family member 5)
- NMU (neuromedin U)
- BMP2K (BMP2 inducible kinase)
- PRL (prolactin)
- GCKR (glucokinase regulator)
- PPARG (peroxisome proliferator activated receptor gamma)

Gene list: Overweight And Obesity
Link: https://www.disgenet.org/browser/0/1/0/C1561826
